# CTCF_brain_mm9_1 (part 1 of 2)

Organism: Mus musculus (genes given as human orthologs)
Source: Harmonizome dataset ENCODE Transcription Factor Binding Site Profiles
Set type: transcription factor binding site profile
Association: gene-transcription factor binding site profile associations by binding of transcription factor near transcription start site of gene in cell line
Measurement: transcription factor DNA-binding by ChIP-seq

Genes (6694):
WDR41 PSMA7 DCAF10 FHOD1 LRRTM4 CNTN5 LXN CASP7 CCDC186 GARIN1A PLIN4 GAREM1 MMP17 DIRAS2 ACTG1 BDNF SCT FCHO2 RPP25L GCG CXCR1 UNC5C SEMA4G PSMD3 STK10
RPL27 TMEM95 H1-4 PEG10 MYLIP NCALD DNAJB9 CDKN3 ALKBH2 TSSK6 CLEC18A HYOU1 RTN4RL1 DHRS1 MIR143 DCAF5 PDZD8 IFNB1 EVA1B TSC22D4 CNN3 MPHOSPH6 POP7 CACYBP DELE1
LGALS8 RHOT2 TMEM263 HINT1 PDE4B CLU ADGRA1 ATP7B SLC16A9 CHRD RPN2 JRK MARK3 BRD2 GLDN CCND2 LRRC42 PLAGL2 NRIP1 RWDD2A SNX21 PLPP2 FGF18 DNAAF9 SHISAL1
RABEP2 PTPRJ PCDH1 ORAI1 ACADL PLBD2 KCNC1 LRATD1 RFX2 CBL GRIFIN TFEB GLOD5 MYO7A AP1S2 MSRB2 STAT1 FOXA1 HGFAC ESRRA UBXN2A PGBD1 DNAJA4 PLS3 CENATAC
NFE2L1 ENOPH1 SLC16A10 TOR2A GOLGB1 SMURF2 VAMP8 UNC119 TJP2 SRGAP1 GNPDA2 EHBP1 ADAMTS1 GPR157 RAB2B C1GALT1 RER1 SLCO3A1 PPP1CA GANC ZNF622 LARP1B LRRCC1 CILP2 DIP2B
UBAC2 ERC2 ZNF398 CTBS EYA1 GNG7 PSMB5 RNF141 TGFB1 MRPL53 SHANK1 PFDN5 SUPT3H FLT3 KHK FABP3 CABLES1 CCBE1 PLXDC1 PXMP2 LTB BATF3 HTR4 ZIC2 SNAI2
TSPAN12 MIR187 MMAA PGGHG PIDD1 FAM221A HBEGF NT5C2 POPDC1 MRPL39 DEDD2 GCH1 KRTCAP2 RHOQ SLC4A2 MATCAP2 IL7 PRKN CAPN5 POU4F2 CCT7 TMEM242 AKT1 AKIRIN1 ISG20L2
ARL4D DISP3 LHX4 SNRNP40 SEC24B P3H3 TTC32 API5 ATXN1 MLH3 SIK2 PARP3 TRHDE CCDC138 LANCL3 HES2 ZMYND11 THBS2 ODC1 SLC6A17 SLC41A3 EPHB4 ARF5 MARCHF7 MT3
LAMC1 PTPRVP ABRACL ZNF282 AIG1 CCDC191 CYB5R3 TFDP1 KLF7 SACK1E ADGRF3 FAM220A ADGRG6 NIPAL4 PEX7 TCERG1 CYTH4 TXN SNRNP48 TMOD2 ADAMTS5 DHX9 PKD2 SHQ1 KCNH5
FAM50B PPA1 ZNF710 NCSTN HOXA1 SERPINA11 FRMPD1 RBM22 SEMA4D MEG3 DHRS7 PARP8 FBXO11 RNF43 CYBC1 BAHCC1 USH1G BRK1 ADGRL3 PLEKHA8 ACVR1C ELOB TAF11 ATF3 ARV1
FAM174C SLC6A4 LRWD1 ATP2A3 RCOR3 DBX1 SSNA1 SAP25 MIR19A SCUBE2 SPIB CNTNAP2 CAP2 MGST3 WNK1 MAP4K5 TAB3 PHACTR3 SOWAHA ESR2 ZFP41 CLIP2 STAG2 C4orf33 PPP1R9A
OXLD1 DPH1 POLDIP3 BID TBX18 KCNG3 TIMM21 GABRA2 PKLR FZD5 SUCO EXOC8 C9orf40 DYNC1LI2 WEE2 ABHD11 PGK1 WIF1 GOLPH3 MATN3 MUC1 FUT9 FREM2 CCDC71L PROKR1
LTBP4 CPT2 TOR1AIP2 ING1 NDFIP2 ATF5 PRKCE SLC1A4 NDST1 ATRAID FEZF1 FAM234A CARS2 IL6R CLBA1 CRB3 IQGAP2 VAT1 RAE1 FEM1B SLC24A1 CEP131 MAP1B AFF2 PTH2R
USP53 TSTD3P DACH1 CMYA5 AQP4 ADM PRKAA1 RNF149 LYL1 CERS2 FGFRL1 SCO1 TSLIG3B TSC22D1 RFC4 BLTP3B BAG1 MRPS18B TBC1D4 KRTAP12-2 SATB1 TAL2 HMGB1 MAOA JAM2
SHISA9 HDLBP SHISA8 SPPL2A CFDP1 ZNF32 PAX2 VIPR1 TMEM198 UBE2J1 ABCC4 NRGN MLST8 JAG1 SLC16A11 UBE2D1 NR2E1 YWHAG ELL2 PSMA3 SURF1 PARD3B ADAM22 GET4 ARHGAP12
ESRRG FOS DNAJC6 DKK3 FLVCR1 SAAL1 SNORD93 BCKDK INSR SOBP SNORD2 CCND1 H4C3 NPNT MIR130A AHCYL1 HCFC2 MYL12B TP73 NAA20 ANKLE1 ZNF761 ANKRD42 TIPE3 SURF2
B3GAT2 HCN4 CPTP SH2D4B RWDD3 BACC1 TMEM67 DKK2 ZFP37 COASY AIF1L SLC25A22 ZSWIM6 CCNF CD151 LTBP2 ATAD1 KCNS3 MAP3K21 TMEM234 TMEM132B SAP30 SNED1 FECH PPP2R5B
TRIM28 CCDC122 PRKAG3 AASS CTNNAL1 ZNF3 HSCB RHOV KLF5 SPRN MXI1 TLNRD1 IGSF11 LRRC23 VHL RNF14 ASCL5 ADAP1 TAS1R1 UPF3B TEX261 SLC35B2 GPR21 ZWILCH ZNRF3
UBTF KLHL40 TBR1 CACNG4 CD2AP SPSB1 DNAJC22 NGDN NTRK2 RPS9 RASIP1 LLGL2 RCOR1 ABHD17B ERMP1 TMEM176B RGS3 TMEM87B FEM1C CYP27B1 VDAC3 EFCAB11 HSPA4L AKR1B1 VPS52
FAM8A1 MARCHF3 DHX37 BZW1 OGFR GNAT1 RETREG2 DPP10 LURAP1L VPS25 CLOCK BTRC RAB3IP PRSS35 EOGT TXNRD3 FNDC8 EFCC1 PDZRN3 HOATZ APBA2 ZNF319 DACT1 MAPK9 PTPRA
TBC1D2 RAI14 MIR574 UNC45A DLEU2 SMC3 CLSTN2 ADGRB3 FNBP4 TNS3 TMED5 NRCAM CIB1 UQCRC1 SUFU KLC2 SLC25A28 SVEP1 PELI2 NELL2 AURKAIP1 FOXJ1 PRXL2B ARHGEF17 MAGEH1
MME CFTR GORASP2 ERLEC1 MBOAT2 MAD1L1 PHRF1 RIMKLA CEACAM1 TBC1D10B PTPN1 MLLT1 FBL TMEM278 HTR5A GLMN BACE2 MIR17 MTRF1L CHEK2 SCGN FOXRED2 ZNF276 GFM1 RNF126
CELF1 CDC37 HMOX1 CCDC59 REV1 FABP12 PPIE GLIPR1L1 FYRD1 GOT2 AANAT SYCP2 MIR3960 IRAK1 AVEN SNORA61 C6orf62 LOC100505478 TEKTIP1 KIDINS220 ACOT8 CIMAP1A BANF1 ARRDC3 GRK5
MED4 ITPK1 TBC1D1 HK2 ZNF219 CGREF1 SIL1 DNAJB5 WDR25 SIK3 ZSCAN29 POLR2L DHX33 RRAGA TSPAN5 CEP76 TFCP2L1 NDUFAF6 ATP6V1A POLD2 PNMT FGFBP3 RCBTB1 MAGEE1 CYCS
GDNF UBXN6 ZMYM3 ANAPC7 CHAD MELTF CC2D1B RDH10 NEK7 ZNF821 CPSF6 HECTD1 NRG1 AIRN VTI1A CSNK2A2 SLC35A1 DENND10 CPQ KCTD18 CST3 SETD5 TACR1 TCF19 C1QL3
SDC1 PRKCQ TPPP3 CFAP299 PTPRU HASPIN SLC25A38 IRX5 HGF PIGN GATA3 COMMD8 OSER1 NCAN RPL24 TFAP4 ZNF558 GSTM1 ATOSA WDR38 SOCS3 SHB AGFG1 RIPOR3 WNT1
PHLDA1 MTX1 SHISA3 LY6K RGS9 MRPS26 LHFPL6 TSPAN4 BAG6 CCT5 TOB1 FERRY3 GUCY2EP PAICS CEP85L GUCY1A2 LAP3 AQP3 KIAA0319L CRTC3 SHOX2 SNX17 SPNS1 PSMA4 MND1
PHYH CLMN SPIN1 CACNA2D3 PPARD GLT8D1 SLC25A37 H3-3A SLITRK4 TPR CCAR2 NGFR KIFC2 DUSP28 ATP8A1 POMK RHBDD3 TBC1D9B PCDHB8 MYO19 OGFOD2 COX6A1 ITGB6 SMAD9 PCDH7
PIEZO2 JDP2 PPP2R5E ECPAS USP2 FNIP2 SLC8A3 CLCN5 H3C6 EHD2 MOAP1 ELAVL4 PKN2 MDFIC NFATC4 TMEM132C FAM20A PLK5 EEF2K PNPLA6 AK3 DDX47 TTYH1 S1PR1 CHMP5
SLC60A2 FNBP1 RUNX1T1 RARS1 KAT2B CD47 VPS37D NOL7 SERTAD1 PTH2 RPRD1A PAK5 PRMT2 FIG4 PPARG TREX1 GPR162 MIR346 MIR20A NHLH2 CNOT10 TSEN2 CCNG2 MAST1 PCDHB3
HSH2D DENND4B SLIT2 TRIM8 RMC1 GLI2 METTL3 CLMP XKR7 ALDH8A1 KIF13B THUMPD2 CGNL1 SMARCA5 INTS14 USP33 TLCD1 LOC100505767 PCBD2 ATOSB CALB1 PCBP2 PCSK5 ZNF423 SNORD99
TMTC2 EBP DCTN1 UQCRH MIR449C ITGA6 PRKAG2 EAPP ARVCF SLC7A6 IL20RA HSP90AB1 MAN1C1 HDHD2 RCAN2 WTAP MAP4K2 SDHD SNX9 AMOTL1 PRICKLE2 ADAR C18ORF21 PCDHA4 PIP4P2
MESD DTL SRR LARGE1 HEPACAM2 TSPYL1 PRSS48 TMEM145 FAM20B GTF2A2 TMED2 PLD2 GABRB3 ERCC8 AMPH GALNS TYRO3 LRRC63 CACHD1 TANGO6 RSPO3 ANKRD40 INTS15 GRIN2A CPT1A
PAK1 PTGES2 MIR141 BCL2 AJM1 LSM7 TIMP2 PTPRD APOLD1 MAP3K7 ZMAT4 IER5 C1QL4 STRADA DOK1 NPPC NECTIN1 FAM178B MERTK ARHGAP19 STKLD1 REC8 MRFAP1 DHRS3 EDRF1
COIL LTBR ANKRD60 AP3S1 UBE2E3 CYP24A1 PLXDC2 MAP2K2 OR51M1 ZSWIM2 NKD2 FAM219A MYPOP NEMP1 ALX4 NUP62 CHL1 GNPDA1 CAPN1 METTL26 TTC21B RFC2 IGF2R GPR37 RORA
RABGGTA CAB39 KIAA0930 KCNK15 MXD3 CCDC38 FANCC CYP26C1 DHX30 ALKBH4 RBM27 OLFM2 SLC7A14 ZNF354A FAM149B1 PPFIA4 SLC1A1 SEMA6D THUMPD1 SNX19 ZPR1 ZHX1 CAGE1 EME2 GRIK2
CTTN ZNF250 DNAJC16 MAN2B2 TSLIG3A METTL25 WNT16 SLX1B SIGMAR1 TANC1 SAFB RFLNB SH3GLB2 CCDC18 PCDH9 DIP2A P2RY13 PECR RAB1A CENPL NFKBIL1 RDH13 GRID2 NSG2 MROH8
F3 TIGD5 FAM13C VSIR ETF1 FCHSD2 SGSM1 ST3GAL1 TAFA2 EML6 NBEAL1 PCDHGA5 TRIM2 SEPHS1 PRPSAP1 MSI1 IRGQ MED14 FAM234B MTNAP1 CKLF TBC1D9 TOMM20L MTMR4 ZNF804B
PUM2 INSC PRSS41 GRM1 WDR26 ICAM5 WNT9B ZNF707 MRPS23 UPK1A BAIAP2L1 ANKRD28 ARRB1 U2AF1 GLI1 INSYN2B COA3 UBR7 RFX3 FAAP100 PPP1R16B SBDS BUB1 UBR4 CRHR1
EGFLAM DISC1 TMEM132E ADAMTS8 TNNI3 B4GALNT1 RAP1B DGCR6 BRWD1 C1QC TSPAN18 KNDC1 TAF10 TMEM268 HIF1AN GPC4 PTEN NUP153 CCDC85C ISYNA1 CLPB ZNF362 MSL3 BTF3 PHLDA3
PPP1R2 COX19 ATG4B KCNT2 BMP6 KLHL22 HMX2 PXDC1 MARK4 CWF19L2 SMIM1 TSC22D2 RASL11B GAB2 UBE3C TDRKH AIRE RELCH CIROZ FLOT1 CST6 MCOLN1 SUMO3 RELL2 SIX1
UBE2O CCDC182 DGKG FAM20C MFGE8 TSGA10 MTERF2 FOXL2 PLCL2 KCNG1 IQUB ACAA1 FBXL12 CORO2A BZW2 IKZF1 ERCC2 ZDHHC22 SNPH COL1A1 MAP6 CRIPTO CCDC91 PTMA ATP8B2
EPHA10 CRELD1 XRCC6 TIPARP PAFAH1B1 MOS EXTL3 BEX2 RALGPS2 KIAA0513 SOX8 GRB10 THNSL2 MIR148A CDKN2C ATP1A1 MYH11 CROT RPL36A FHIP2A TMEM176A AHRR TNXB THPO UFSP2
MAD2L2 CFAP90 PAPSS2 NDUFB9 NDUFA13 PDIK1L RAB2A DUSP13B AOC2 SLC4A7 RPL32 LOXL1 RCHY1 SYNC GALNT14 GRAMD2B WFDC12 ZNRF2 DDB1 NEIL2 PTK2B RAMP1 EPS8 FANCL RND3
CHEK1 GPRASP3 DDX51 FBLN7 SMARCD1 SEMA5B ZNF777 GHR TCIM PLK3 GOT1L1 NME1 ZNF385A OLFML3 FAM131B LTB4R SESN3 FLRT2 GALNTL5 FNTB TRPV2 TAAR9 DIPK2A STAU1 GTF2H2
ABHD5 FNDC10 NDUFAB1 FLNB RIPK3 MEX3D CARMIL1 THRA C16orf46 TSLIG2 ABTB1 NEURL1 NHEJ1 EEA1 GMFB ARHGAP26 PSMA6 TSPYL2 TMEM201 TRPA1 DPF3 EPHA7 CRCT1 TRO SCO2
ATF1 RPS3A ZNF420 PATZ1 CHRM5 ADAMTS7 ALG11 DDX55 SELENOM ANKRD44 GRM3 GPR135 NTNG1 PDGFA ACSS2 POLR2C ENTPD5 GYPA DNA2 FGD2 COL5A1 RNF135 PLAAT5 SPRY2 SLC52A3
GSK3A DUSP7 LRRC45 SORCS2 RNLS HAUS7 KMT5B RPL38 KCNA6 KCNQ5 DVL3 CIART RMRP RASSF10 ACTR1B PRUNE1 HSDL1 TAFA3 BYSL PPP1R3G AXIN1 C8orf58 NKX6-1 BMP4 ACVR2B
TCTN3 SORL1 C1GALT1C1 TMEM123 C19orf12 PRIMA1 C12orf42 MORF4L2 CABYR RIPOR1 IRX2 SLC36A1 MBD1 MATR3 YY1 MRPS33 S100A14 IFT80 COLEC12 RNF122 MEGF11 PKN3 UAP1 FAF2 VMA22
IFT46 CNIH1 NEMP2 MED19 EGR4 BCAR3 OSBPL11 PRPF40B GABRG3 ADAMTS17 ARL3 MRPL4 NDUFA12 SULF2 PNISR CCNA2 DPP6 GRIN2C STIP1 GUSB EPRS1 CACNA2D2 RSRC2 ITPRID2 ZFP36L2
EGR3 POC1A OSBP2 KCNS2 C12orf56 TSTD2 FUZ SV2C NECAP1 HMGCS2 SAFB2 CDK2AP1 KIF24 JUP EML4 VTA1 ZNF746 DAZL DEK CDK5R1 GRK2 TBCE INHBB DNAJC1 DRC4
DCP1B ACP6 MAFF ADSS1 YDJC ULK3 B3GNT2 ATXN7L1 NFE2L2 ZKSCAN8 RALGDS TMEM127 TYSND1 LIN54 RBPJL NDUFAF4 NACC1 C2CD4B FRMD3 GYS1 TUBB4B CCNJL FSBP SPRED1 POU4F3
SPON1 KICS2 LSM2 GADD45G PRKCG TIAL1 ANXA7 EFNA4 PYGL AHNAK NSD1 ZBTB46 FASN PCDHGA3 BHLHE40 CHD4 JPH4 KDM6A AHSA1 SLC24A4 POLR2B SLC35G2 SP2 ADRM1 TRIM35
SYN1 CDIPT GABRA5 AASDH FUS LMOD3 FSTL4 PCF11 RBM24 NR4A1 SH3RF3 TNFRSF11B MMGT1 ERF ABCC8 NALF2 SOX30 AIP APOO ENTPD2 AVPR1B SEMA3D NAPRT COL19A1 BCL7C
CRPPA SORCS1 TMEM11 TFDP2 ISCA1 NREP TRIM31 PTPRR TXNDC16 C6orf89 ADRB1 GLRA2 SLC25A23 HPS3 ANKRD17 GKAP1 FA2H VGF BAMBI PIK3C2B GEM MYC PRPF18 ITGB4 BMP8A
GIPC3 ESCO1 SORT1 GCNT4 GNL3L LTB4R2 RETSAT CLTC PPIP5K2 NYAP1 CHRM4 ATP11B MED18 STOX1 KCTD9 ALKBH1 ZNF566 MORN2 EBF4 ROR2 GPR6 TRIB3 SHISA2 OTOF M6PR
TLK1 NOL3 FOXO1 NUF2 SORCS3 ARHGEF12 NFIB REPS1 NUB1 DTX4 METTL2A DEXI TUG1 POFUT1 NEBL CCDC110 SLC25A34 TGFBR1 BFSP1 H2AC13 REPS2 RNF217 AMMECR1L UXT MIR375
MBNL3 LGR4 MICAL1 UBE2T KANK1 CDC42 HARS1 HNRNPH2 ABHD15 TRIP6 HPCAL1 SYT13 TRA2B LRRC71 ASAP2 CORIN PRDM1 MAP3K20 HDX B3GALNT2 HNRNPLL AXIN2 PDS5A ACVR1 SUOX
ACYP1 OSBPL3 BTC IFNG RAP1GDS1 ALDH18A1 ACE HCN1 TMEM116 SMIM13 GALR2 MISO1 LEO1 BCCIP RBM12B YIF1A IRAK3 RSPH3 ATG3 KAT6B SGMS1 SAMD10 TENT4A RAD21 PER2
TEX22 GNPNAT1 ELOVL7 RPL10A ZBTB6 ZNF711 TBCB MRM1 PAX8 TMED8 SYK MSANTD2 FADD BEND6 USP22 MIR759 NHSL2 TIMMDC1 ERP27 KLHDC3 DNASE1L2 ACIN1 MAGEL2 ZNF202 SNX16
DLX5 C11orf86 FNDC3A VGLL3 PIP5KL1 ZNF605 INPP5K SLC29A3 DPP8 NHERF1 ELOVL1 DCC HECTD2 MESP2 GNG2 EVA1C SLC2A5 ENY2 KIN GNL1 OCRL NUDT12 SEPTIN2 ZMYND10 SPEF2
HOXA5 TSLIG1 KCNH1 COL26A1 SMARCA2 IRAG1 PPA2 REL MIR338 ADCY5 COMTD1 PSORS1C2 PIR RGS10 HERC2 IGF2BP1 CCDC83 SLC12A3 PAGR1 CTXN1 IL15RA WASHC1 UBL5 ALDOC MYCL
ZNF704 LGALS3BP OTUD3 DRC8 FAM124A RHOBTB1 DEGS2 NPC1 ADRA2C NDUFS2 WASF1 RPL22L1 LGI3 ARMCX6 HMGCL ZBTB16 RPAP2 MS4A10 EDNRB CCDC102A MED12 MRC2 FAM53B SPR CRB2
NR2C2AP SMYD3 AOX1 GAS1 TMEM229A ALPK1 TNFAIP3 C6orf15 BSCL2 PUF60 DHTKD1 MLF2 MIR18A ANKRD46 ZNG1A RANBP9 LSG1 RTN4 MTFP1 ATXN2 TCEA2 EN1 ALOXE3 ZNF148 MYBL1
SNORD4A SLC2A13 JAGN1 ANAPC2 MARVELD2 TRAF6 GCN1 WNT5B PCDHB15 PDLIM7 SMIM10L2A PPAT SMAGP CCDC137 PPP6R1 PLEKHH3 SMNDC1 SNX18 GRIK4 FNBP1L GLRA1 SYT6 HES1 SLC5A11 NTS
CHD7 TMEM200A MPPE1 NR2C2 DECR2 B3GALT6 DYNLL1 SMARCC2 DERA PPP6R2 MIR718 CDS1 VBP1 LSM11 HHIPL1 AVPR1A FXYD3 KCTD12 PPM1D DRC2 TMF1 CDH10 CBY1 SNRPB2 BARX2
BCL9L PCDHGB5 RASA3 ARPC3 ADRB3 MFAP3L POFUT3 TTC19 WDR91 SPRY4 IRX1 PEX5L DLGAP5 RWDD2B TLE1 ZBTB34 MIR762 CSTF3 PCDHGC3 KCNG2 HINT3 TRIM71 SYNM GLT1D1 ZSCAN21
GRN ZFHX4 NT5DC3 CACNG7 SLIT3 DIO3OS PCED1A BAIAP3 PHTF2 UBE3D USP15 RASL10A ZMYM2 GPRIN3 EVC CCDC90B TSPAN13 ZNF277 LRP8 HOXA11-AS PTPN12 PRPS2 PYCR3 PNMA1 UBXN2B
ATP11C GDPD1 THBS3 FLRT1 PRMT8 CBLN3 OSGIN2 MIR191 ATP10D CDC42BPG FBXO32 GSTM4 KARS1 PPP1R13L BAHD1 TNKS ARHGEF1 WIPI1 ZC3H14 NECAP2 FOXC1 TBCD CCDC88A PEBP1 CDH22
C2orf42 RHBDD2 DEFB129 FBN2 CENPB CHST15 HROB KCTD7 KRTAP10-7 RAD51AP2 NDOR1 ZFP28 SLC35A5 YES1 EGFR PIGZ SLC9A2 SNORA47 HS6ST3 ELMO3 SEC31B ZFP64 CCDC150 SFXN3 TMEM14A
TMEM94 H2BC11 TTC5 TCHP RPS6KA1 SLC30A9 TPM1 FBXL3 ZFP91 DENND5B FAM110B CYP2W1 MYOM3 TIPE2 DNTTIP2 ANGPT2 INSL3 COLGALT1 CEMIP MFSD11 BRIP1 PYM1 PBRM1 SDHAF2 FLNC
ALDOA LRRC4 AKAP12 MINPP1 HAPSTR1 LAS1L RAD51AP1 RPS17 TMEM191C C10orf90 RPL18A RFFL CRYBG1 NFKB1 PNPLA5 PCDHB6 NCOR2 GNAZ MIR92B GABRB2 POLR3G CCDC9B ZC3H12C MCM5 FRAT2
CRYZ CPEB3 ABCG4 TAF4 KCNH3 DAGLA NIBAN3 PIGP RANBP17 PTPRM ZNF142 RNF150 THAP2 ICOSLG SLC13A2 TMEM101 IBA57 SP1 SERPINB6 DCDC2 OSM ZBTB42 NSMCE2 NADK MAP1LC3B
PTMS MAP2K7 CARM1 PCID2 CPOX PDRG1 MATCAP1 FZD1 LARGE2 ZBTB8A PCNT NFATC3 ACTL6A PCDH11X ARHGEF18 CDC14A NEFL HNRNPM ZDHHC14 MYRF ICA1 ALOX12P2 SEPTIN9 SETD2 FAM156A
PYGB DBP AMIGO3 ITIH5 TRRAP SGCZ MEF2D ELN MDM2 FBXL6 GPCPD1 NR2C1 ZBTB45 UBE2K CR1L TTC39C ZFC3H1 INPPL1 DYNC2LI1 KLF1 IL1RAPL2 PAK4 CPE KANSL1 SYT7
ZBTB7C TUFM TRABD NNMT STXBP4 RASSF3 ECT2L CYP1B1 GALNT7 RCOR2 PDE3A HS1BP3 IER5L CCS PCDHGA12 FOXJ3 SNAPC5 TTC3 FRS3 RPS5 DRC10 SYNE2 AREG SSTR1 C14orf119
EVC2 NENF MOCS2 SPG7 SLC9A5 DENND4C MTF1 HACL2 PKDREJ APOE CCDC88B SLITRK6 WNT7B NKAIN1 TUBA1A ATAD3A PCM1 PSMD7 NCOA4 PHF1 BCAP31 DOCK8 MRPS16 SNAP91 SF3B2
PRKG2 PLK4 PCDHA12 MASTL RUFY2 SCAND1 HMGA2 SYNJ2 SETMAR GRB14 PFN4 RILP WNT5A MED1 SERPINB1 NCAPH2 NABP1 HEXIM1 DPP4 RPS6KA5 ECD APP ACBD5 ZDHHC6 PRND
PDE4A HSD17B8 SNORA44 DUSP4 PDHB RIPK1 IGBP1 GMPR2 NCBP1 LARS2 LIAT1 OXTR DMAP1 IGDCC4 HAPLN3 RNF2 FYB2 TMEM267 YTHDF2 MAPK11 SECISBP2L RAD54L2 GPRIN2 HOXD9 RGS20
DCUN1D5 RMND5B NOPCHAP1 FAM187B EXD1 SNX33 ZNF35 BICDL2 CPSF7 TLE4 SAXO4 ITIH1 PIP5K1A INKA1 RPL36 TMEM258 TMEM163 ABCD1 ARRDC1 IFT122 RO60 AACS NPHP3 DMRT2 EIF4A2
ESS2 PLEKHA5 COG1 MADD GTPBP2 ACTN1 RREB1 FKBP4 EFNA1 INVS INAVA AP1M1 GFRA4 MAPK6 RAB43 PDK2 CDH2 PLEKHO1 DLL4 NPEPL1 MCM8 B3GLCT MAMDC2 DRD2 FOXE1
AP1AR CA2 WFS1 PIK3R1 SNX22 ORMDL1 STC2 SCARB1 MYO1B FAM120AOS EXOSC4 EPB41L2 IQSEC2 NPAS2 KCNK1 VAMP5 DCAF8 GRHL1 ELAPOR1 UPK3A ATP11A MEAF6 SSC5D ITGBL1 LRRC3
RAB5A TMEM164 NDUFV2 SMAP2 EIF2S3 SNAPC2 SYS1 AKAP13 SERPINE2 CRH NRARP EPHA6 ARHGAP29 WFIKKN1 METTL21A SNORD83B LIX1L ASCL4 PPP2R2D KIAA0232 LPCAT3 MIR200C DKK1 CLK3 RRS1
AKAP14 RNF112 SLC27A3 ABCG1 TAFA5 BEST2 RPL37 TSHR LRTM2 SYT12 CASTOR1 MFHAS1 TPGS1 GALNT1 PPP1R3E DBT B3GNT8 ENC1 TSPAN2 RPL13A SLC25A45 LIMK2 DDX41 SOX3 LMX1B
EFCAB6 LEF1 TMEM17 PPP1R26 SNORD19 C11orf58 XRCC5 TTF1 FBLN1 AHCTF1 ANKHD1 CTNND2 SNAPIN TOMM5 RNF169 SRXN1 DUSP23 SIPA1L1 POLR2H DDIT4 LDLRAD4 ZNF536 LYPD1 ADGRG3 FIBIN
H3-3B HLA-DQA1 SNTB2 SP3 COL23A1 ACYP2 PLOD2 NRIP3 SPATA3 HIRA CIZ1 SH3GL3 HRH1 CSDC2 LIG3 IGFBP3 TEKT5 SPIN2A RGL1 SYBU NFX1 TGFB2 CRACDL CD300LG ADGRA3
BRINP2 LUZP1 SFR1 YIPF1 MIDN TRAF7 PPP1R14A HECW2 RINT1 PLCB1 NPR3 DVL2 MAP3K9 MED22 RICTOR BPTF FBXO7 CCDC148 HTR2A R3HCC1 BACE1 IGSF1 NFE2 APOB FAF1
GFOD1 SIRT1 CTBP1 ECI1 PWWP2A ETS1 ZNF24 RPL14 NR4A3 PDE5A ATL2 HIPK2 HPS1 FZD9 NRXN2 CLDN20 LMO1 PTPN3 RRAGB GEMIN8 PHLPP1 SLC22A7 CHN2 TM2D2 KCTD8
CACNA1I ZNF394 EID2B SLCO5A1 SRP68 MYNN LRFN5 NEAT1 ZBTB44 PAIP2 GPR37L1 RIN2 DESI2 VSIG2 ELF3 FAM167B RRAS2 KLF10 ITGB3 VCAN ACP2 NME8 WDR20 CDC16 SIDT2
ATXN2L RAMP3 AIFM3 SCGB1C1 TOGARAM2 BCS1L DEPTOR HIVEP2 HSD17B10 GTSF1L DBNDD2 ROGDI DOK7 MEAK7 EPHA4 SGPP2 P3H1 TLCD5 ERO1A COX14 SOX5 SIAH3 TP53BP2 XPO1 CDH12
B4GALT1 LIX1 RBM15B ABHD8 IL4I1 DMTN SOCS2 PLXNB2 PDZD4 TAB1 CSPP1 GAB1 PRMT6 GTF2A1L ATPAF1 PID1 BAG2 ATMIN LRRC8B SEMA3G SHROOM1 WASHC5 SSBP3 SRSF10 HOGA1
IWS1 COMT PRMT2IP DHX16 TSPOAP1 C5orf15 MRM2 EML3 OTOS GPR137C PTGR1 ZEB2 MPC1 DPH7 HAUS8 CYREN SYDE1 TMEM185A PREB PDE8B SPATS2L LGR6 EIF4E USP32 TESK1
MTMR1 NCCRP1 METTL8 RRM2 SNCA TWSG1 PYCARD ZNF407 CCKBR ETV3 LOC101928991 MAP3K12 FERMT3 PARP9 GRIN2B ZC3H7A PCDHGA8 JPH1 CDK5R2 DENND6B MED17 AIPL1 PIH1D1 SNORD35A FAM76B
SNORD52 UBE4A SLC32A1 CCNT1 BLVRB MALT1 SCRT1 RERG SERINC3 ZNF692 CD6 KCNQ4 CAPN8 SCNN1G PARM1 DDX28 PROB1 ARSB MAP3K8 MDGA2 LIPT2 MAN2A2 PSMC6 HES6 BTG2
TBC1D10C FANCE RBP3 MYO1D TOX3 TM9SF2 HERPUD2 PARD3 RMP64 DDIAS NNT METTL14 CLASP2 IFIH1 B9D1 MSH3 ONECUT1 NUFIP2 IFT38 SLC25A33 CENPI KREMEN2 PEX16 EZH1 ZPBP
YJU2 SERTM1 EIF3G IRF9 SYNGR1 KLHL11 SALL3 TBC1D25 EMX2OS SCARNA17 PTGS1 MYO1A PNKD HJURP DARS2 TAF9 CHRM3 ATXN7 PCDHA10 CEP120 CHRAC1 PPIL1 ERCC4 CPT1C CLIC4
WASL PPP1R12B SOAT1 NPTX2 SLC45A1 CEP135 NKPD1 AZIN1 CDC25A MAFB SCN2A NTHL1 PRIMPOL HS3ST3B1 PIERCE1 TOR1B C11orf24 PHB2 IGFBP4 LRP1 C1QTNF9 P4HA3 DKK4 RAMAC SGPL1
UNC13B RPIA LINGO2 VPS50 TLR1 ANKRD16 MANBA LRRK2 PISD PIGO NAPA TACC1 PDGFRL VAMP4 ATRNL1 LYSMD1 XKR4 GAD1 SPPL3 CBX2 HSBP1 MAGI1 FASTKD2 CDCA7L MMADHC
PLK2 CNTNAP1 UCP1 RNASEL PLPP5 NHLRC1 ASB6 GRM4 GTPBP4 NQO2 PRMT9 GJC1 DNMBP YARS2 ALKBH7 GOSR2 NOP58 MACROD1 U2AF2 UTP25 RGMA KIAA1328 ASL BPI PCYOX1L
SMARCD3 NR4A2 TTC14 NCOA3 STPG2 LEPR AFAP1 THEM6 MTHFD2L TMEM69 DHX8 CNP CLPP CPZ ZBTB39 TMEM106C CCDC28A COPZ1 FOXD2 LDHA PIKFYVE SOX14 PPP1R3B NCDN LRRC73
CAVIN2 NXNL2 XTBD1 C1QBP CHSY3 MYCBP2 APEX2 CDK18 SPSB2 MRPS12 KCNJ6 CUL5 FKBP7 DDR1 GPR176 NIFK PIGH SRCIN1 NES THRAP3 GPRIN1 ABL1 CFAP184 CRISPLD2 DDX24
IL6 ANO1 NPY2R UBE2L6 ALDH7A1 FOXD1 PTGDR2 TUBGCP4 TPT1 SFRP4 SYNDIG1 TLR5 PLEKHB1 NDUFAF3 GEMIN4 TMEM62 XKR6 EXD2 GALNT16 KCTD6 MED23 PDCD2 HCRTR1 CD276 DCTD
CDH11 WNK2 ITPA HERC4 GPS2 SIK1 RHBDF2 ROMO1 DCAF17 RBPMS2 FPGS MGAT1 TMC7 PTGFRN DTX2 RUFY4 STX1B NSUN3 CTBP2 GBE1 IPO9 CAMK2D PGM1 ARMCX5 DNLZ
UBE2QL1 MACROH2A2 BHLHE22 NAA16 HTR6 RPP25 ATP6V0D1 CLEC4G F8A1 FBXO22 ZNF341 YWHAH UACA MORN3 ZNF8 KDM2B KMT2A ETV1 FNDC9 MST1R ABCB4 H2BC26 OSBPL6 APOL2 SLC9A8
NIPSNAP2 NRF1 PCDHA6 CPNE4 DPAGT1 TRIM14 EXOSC6 ARSG ZNF451 H1-6 FAHD2A KATNBL1 ZNF653 KIAA0040 U2SURP ZNF236 PCDHGA1 LRCH2 ZMIZ1 ASS1 APPL1 SPOP SLC44A1 TPCN2 GINS4
TMCC3 ATG16L1 GJA3 PACRG RGS17 RNF144B IRX3 VTI1B NEGR1 IRF2BP2 AP4E1 ARTN ERP29 CMTM3 ELK4 MESP1 OGG1 FBXO42 PTP4A2 ZFYVE26 PI4K2B ZNF606 LIMD2 ESAM EWSR1
CSMD1 CDC123 AMZ1 ATG9B COA5 CAV1 RBFOX3 PDHA1 H2BC6 ADCY9 VCF1 GRK4 EIF4A3 KDELR1 PPP1R9B SLC50A1 ABCD4 GUCY1B2 EIF5A PPTC7 PTTG1 GASK1A RUBCNL MRPL11 SYNGR2
GLB1 RHPN2 CDC26 TACO1 POLD1 NCK1 AMER3 SLAIN2 ARMCX1 SFSWAP GGT5 NCBP3 PRIM2 DDO CDC34 SH3PXD2A MYH10 LRRC41 PRLHR CRIM1 ZC2HC1A SLC61A1 MAP3K5 GATC DSEL
SMIM12 IRF7 SRD5A2 POLN ARSI TASP1 SLC39A13 MORC4 DSTYK CHD1 NWD1 ADAM32 MRPL33 SYNGR3 TMEM266 PDXDC1 ITGA8 CAB39L CORO1A RASAL1 SLC4A8 CRIP2 DHX58 AFF4 DUSP10
SET PALS2 RBM4B KIFC1 MCU CWH43 PGAP6 DET1 MOB3C DST LHFPL2 SLC38A2 RIC8A MRPS2 USP50 CCNE2 TMEM18 CHRNB4 PRSS57 RASGEF1B FBXW4 NXN ZNF212 MYOCD MAP7
DLG1 EDIL3 EVL CNST MIEN1 TLCD2 CNR1 RGL3 OVOL2 OAT TMED4 IRS1 APOBEC3B SEPTIN7 UROD FHDC1 FGF20 AJUBA NEK3 LYPD6 PNMA8B MGAT4B PRDM13 DRD4 SCARNA2
NELFA TTC34 RHEBL1 SNORD33 FES NDUFC1 CIB2 TMEM255A TRMU DNAJC15 MIR27A VWCE ITGA5 CEP162 SP9 TRIM62 CBFA2T3 POLA2 CYP46A1 LTC4S HMGN3 MRPS17 ITGA2 QPCT VSTM5
TMEM50A TMEM215 INAFM1 TRIM23 CHGB NMNAT1 DPY19L2 TAF1C CSMD3 NDUFA6 MTFMT NCOA1 C4orf36 CA12 CDC40 PTK7 MIR301B TIMP3 SNAI1 KLF15 TRIP13 OR10C1 NPLOC4 HOXA3 DLGAP4
PTOV1 SNORD32A ERAP1 FRYL PAQR8 RPL5 DUSP8 KCNK2 DBN1 PHLDB1 CBLN1 YLPM1 CPED1 PNP FBXO25 COL11A2 PPP4R3B CFLAR TP53RK MTNR1A SAA3P PPP3R1 ATP6V1D RAB27A TRIM26
FOXK1 TMEM220 BANP TBX3 MCM3AP MIR484 CYS1 UIMC1 PLPP6 ZCCHC9 CAMKMT ARHGEF16 SHC4 CCR4 CHCT1 SNX15 SELENOT RASGEF1C HNRNPUL1 XIST CCM2 POLM DYRK2 GFRA1 EFNB1
CCDC25 CHRM1 TPRG1L LFNG TMBIM4 BTBD10 ITGB1 CDH20 KIF1B HADH SH3GLB1 DUSP16 PEG3 NR0B1 ARHGAP17 LSM4 POM121 PEX3 XYLT1 GXYLT2 VPS26A CBX4 THAP11 EPB41L4A BMI1
SLC35F3 SPAG7 KCNIP2 STX5 SECISBP2 COG3 ARK2N CTSA RAB42 FGGY UBR3 MIF4GD FLI1 NARF PPP4R1 PROSER1 TMEM141 NDUFAF2 ISLR2 CHMP1A USP29 PHTF1 ZNF593 BECN1 PACSIN2
PHOSPHO2 KCNK7 TRPC7 CHST14 RHOU RTN4RL2 ATP2B2 TMEM121B PCSK6 OCSTAMP CERCAM SGCE NAAA RFK ARL5C OTUD4 AGBL4 PSMC3IP CAPRIN2 PLEKHG5 DDX39B LIPG DCAF12L1 CLCC1 TMEM170A
TMEM115 IDNK SPSB4 TENT2 LEMD1 NCKAP1 ANP32B TMEM232 GPSM2 LMO7 MIR148B PURA PRKCD IL1RAP PPRC1 MRPS34 EMP3 PTPRO MAPKAPK3 L3MBTL2 NAA38 PPP1R14B YPEL5 SEC24C FBXO41
CUEDC2 SH3GL2 LRP4 ERI1 COL14A1 PCDHGB6 WNT4 RAB24 STX16 NOX4 RPS4Y2 CAMK2G CCNY FZD8 SPTBN4 CGRRF1 MFSD8 HOXA10 TMEM130 TLL2 POU3F1 RARRES1 POU2F2 LATS1 AKAP8
CTC1 H4C1 CCDC6 ZNF226 ATF7IP LYRM9 ZFTRAF1 TXNIP HHEX SNORA17A KLHL23 TTLL13 NXPE3 SCAP PLA2G4E DUS2 ZKSCAN2 PGAM1 NDRG2 UTP6 TCEANC2 PTPN9 TMED3 KANK4 NT5M
NMRAL1 FGF23 THY1 PKP4 ACLY KDM3A CD24 UBQLN4 ROR1 STPG4 MAP3K3 MBP P2RX4 PMPCB ADPRS GUCA1B SCN5A ADAMTSL2 PHLPP2 ADCY2 TOMM22 NUDCD3 KCNC2 PDS5B NCKIPSD
AFMID PINX1 KIF26A PACSIN1 PHIP TET1 PRCP RARS2 HBQ1 CDH24 YTHDC2 NFYA KLHL27 ADCK5 DSE ANKRD13D PTGES3L CFAP77 ADORA2A ANKH GLTP TTC13 EYA2 RALY EID2
KIF11 CLCN4 CD96 GNB2 USO1 TLL1 LSMEM1 NDRG4 PVR GATD1 ERICH2 PLCG1 ABLIM2 RNPC3 KLF3 CALM1 POLR2J TMEM98 H1-0 SACS GALNT10 RBM17 RPRM VCP BBS10
TXNDC9 AFG1L RPL18 FRY TCAF2 RPS4X TMEM51 COL25A1 TRAPPC5 RETREG1 POMT1 UROS BCL2L1 SPTAN1 MAP2K1 CDKN1C IGSF21 MDGA1 TMC5 IST1 OLFM3 SFT2D2 E2F8 MUM1 SDK2
PCNX3 VSNL1 HOXB5 FGFR3 PRKCA CCL1 PTK2 SPRTN VSTM2A SETBP1 BCAS2 IRF5 TADA1 PLEKHG4 ADSL CDAN1 RXFP3 FBH1 HPDL RYR2 RUNX2 KCNK4 LGI1 RABAC1 PTPN20
SPATA33 ACADVL DSCR8 GPRC5B SAMD4B NFKBIA SEZ6L SLC75A1 CROCC LCP1 SDK1 CFAP69 EPS8L2 CTHRC1 SNRPE MPP2 TMCO1 GLP2R TRABD2B SEC63 HOMER2 LPCAT4 BDH2 SLC66A1 TSFM
ZCCHC17 ZZZ3 TMSB10 DLGAP3 GPR84 SELENOV DRD5 RAC3 FARP1 FASTK SCRN1 PEX11B MTRES1 UBL4A S100A7A DUS4L MIR130B IER3 ZNF248 CCDC39 SNORA7A RAVER2 NLGN1 FAM222A TRIM3
THEM4 CCDC88C HDAC3 EPHA5 ATP5ME YKT6 EFNA2 CYP2R1 WNT3 MIB1 ZNF521 PRKD2 CHAF1B SCARB2 DHRS13 KCNIP1 CXCL1 CFAP68 PAFAH1B3 PLEKHG2 TCF25 KCNA7 ZNF786 SLC2A4 PPM1J
SRRD MAF1 ANKRD39 ACTN2 SHPRH PRPF3 RSAD1 ZNF335 ANK3 H1-9P ABCD2 DUT PALM SBF1 MORN1 CERS6 LRP10 SCNM1 KBTBD8 SLC25A1 ABHD18 CTSH BAG5 PTPRZ1 SPTSSB
ALKBH8 HEXB LRRC3C BRPF3 RIT1 CASP2 EIF5B PIK3R5 RHOG TMEM179B RPGR LRRC59 GRHL3 CIPC PIK3IP1 RSL1D1 MSH4 UBC TELO2 INTS7 NEK6 SH3BP1 ZFHX3 GPR88 COX11
UQCRC2 ZYX MYO3B KCNQ3 STOML1 CPEB1 B4GALT2 RGS7BP PTPN2 WWC1 CNFN FADS2 DNAAF4 MIR345 HMGA1 PEX1 SP4 TIMCC DLK2 SMPD5 CNMD MTMR6 TRIM24 ARHGAP39 VWA5B2
TM4SF5 SCRN2 IL17D EEF1D RASSF5 VEZF1 ERRFI1 GCLC SCN8A TSR2 COL1A2 MBD3 ARID1B DOP1A SLC22A5 RFWD3 ZSWIM7 BEST1 TCF7L1 UCK1 RHOD RNF8 ARHGEF5 METTL27 NPRL3
PPP1CC SNRNP25 QTRT2 LOX SPATA2L CLPTM1 PLEKHG1 PTGER3 LRRC36 TPK1 TSC22D3 GP9 THCYTX NUDCD1 KLHL24 TAF2 RAB13 SPCS1 NECAB2 ST8SIA6 ABT1 IPO5 GABBR2 MIR149 GLE1
